PMC10487928__F5
Homo sapiens, Harmonizome dataset PFOCR Pathway Figure Associations 2024

Delta interactome of the top 20 most connected differentially expressed genes (DEGs), defense response to virus genes, angiogenesis genes, adaptive and innate immune genes, and SARS-CoV-2 proteins (Pathway Figure Optical Character Recognition, )

Study: PMC10487928
Link: https://pfocr.wikipathways.org/figures/PMC10487928__F5.html
Set type: pathway
Association: protein-pathway associations extracted from figures in published literature
Measurement: association by literature curation

Genes (46):
- TRIM34 (tripartite motif containing 34)
- LGALS3 (galectin 3)
- LAMP3 (lysosome associated membrane protein 3)
- DHX58 (DExH-box helicase 58)
- CDK1 (cyclin dependent kinase 1)
- PARP10 (poly(ADP-ribose) polymerase family member 10)
- RAD51 (RAD51 recombinase)
- PLK1 (polo like kinase 1)
- CIT (citron rho-interacting serine/threonine kinase)
- MX1 (MX dynamin like GTPase 1)
- BNIP3L (BCL2 interacting protein 3 like)
- EPHB2 (EPH receptor B2)
- TRIM14 (tripartite motif containing 14)
- HSPB1 (heat shock protein family B (small) member 1)
- EPHB4 (EPH receptor B4)
- RAB2B (RAB2B, member RAS oncogene family)
- GBP3 (guanylate binding protein 3)
- H2BC3 (H2B clustered histone 3)
- OASL (2'-5'-oligoadenylate synthetase like)
- KIF20A (kinesin family member 20A)
- FBXO6 (F-box protein 6)
- TRIM6 (tripartite motif containing 6)
- IFIT3 (interferon induced protein with tetratricopeptide repeats 3)
- H2AC4 (H2A clustered histone 4)
- IFIT1 (interferon induced protein with tetratricopeptide repeats 1)
- BST2 (bone marrow stromal cell antigen 2)
- F2RL1 (F2R like trypsin receptor 1)
- PARP14 (poly(ADP-ribose) polymerase family member 14)
- ISG15 (ISG15 ubiquitin like modifier)
- OAS1 (2'-5'-oligoadenylate synthetase 1)
- C4BPA (complement component 4 binding protein alpha)
- CDC45 (cell division cycle 45)
- PTGS2 (prostaglandin-endoperoxide synthase 2)
- TRIM22 (tripartite motif containing 22)
- GBP1 (guanylate binding protein 1)
- H4C1 (H4 clustered histone 1)
- PARP9 (poly(ADP-ribose) polymerase family member 9)
- OAS3 (2'-5'-oligoadenylate synthetase 3)
- APOBEC3B (apolipoprotein B mRNA editing enzyme catalytic subunit 3B)
- CTSL (cathepsin L)
- PML (PML nuclear body scaffold)
- IFIT2 (interferon induced protein with tetratricopeptide repeats 2)
- ERAP2 (endoplasmic reticulum aminopeptidase 2)
- RIOK3 (RIO kinase 3)
- DDX60 (DExD/H-box helicase 60)
- IRF7 (interferon regulatory factor 7)
